positive regulation of calcium ion import into sarcoplasmic reticulum
Mus musculus, Gene Ontology annotations

Any process that activates or increases the frequency, rate or extent of calcium ion import into sarcoplasmic reticulum.

Identifier: GO:1902082
Synonyms: up regulation of calcium ion import into sarcoplasmic reticulum; up-regulation of calcium ion import into sarcoplasmic reticulum; upregulation of calcium ion import into sarcoplasmic reticulum
Parent terms: is a positive regulation of intracellular transport; is a positive regulation of calcium ion transport; is a regulation of calcium ion import into sarcoplasmic reticulum
Regulates: positively regulates calcium ion import into sarcoplasmic reticulum
Aspect: biological process
Evidence codes: IDA direct assay; IMP mutant phenotype; ISS sequence or structural similarity

Genes annotated directly (2):
- Strit1 (small transmembrane regulator of ion transport 1): involved in, IDA PMID:26816378; IMP PMID:30299255
- Atp2a1 (ATPase, Ca++ transporting, cardiac muscle, fast twitch 1): involved in, ISS
